Disease: autosomal recessive congenital ichthyosis 10
Species: Rattus norvegicus
Database: Alliance of Genome Resources disease annotations
Description: An autosomal recessive congenital ichthyosis characterized by generalized ichthyosis, moderade erythroderma, palmoplantar keratoderma and hypergranulosis that has material basis in homozygous mutation in the PNPLA1 gene on chromosome 6p21.
Identifier: DOID:0060719
Synonyms: ARCI10; Ichthyosis, PNPLA1-related; PNPLA1-RELATED CONDITION
Parent terms: is a autosomal recessive congenital ichthyosis
Evidence codes: IEA electronic annotation

Associated genes (1):
- Pnpla1 (patatin like domain 1, omega-hydroxyceramide transacylase): implicated via orthology, IEA based on PNPLA1 (Hsa), Pnpla1 (Mmu)
